GO term: intrinsic apoptotic signaling pathway by p53 class mediator
Species: Xenopus tropicalis
Database: Gene Ontology annotations
Description: The series of molecular signals in which an intracellular signal is conveyed to trigger the apoptotic death of a cell. The pathway is induced by the cell cycle regulator phosphoprotein p53, or an equivalent protein, and ends when the execution phase of apoptosis is triggered.
Identifier: GO:0072332
Synonyms: intrinsic apoptotic signaling pathway by signal transduction by p53 class mediator
Parent terms: is a signal transduction by p53 class mediator; is a intrinsic apoptotic signaling pathway
Child terms with annotated genes: intrinsic apoptotic signaling pathway in response to DNA damage by p53 class mediator (8)
Aspect: biological process
Evidence codes: IBA biological aspect of ancestor

Genes annotated directly (1):
- fhit (fragile histidine triad): involved in, IBA

Further genes annotated to more specific terms (8):
cdip1, chn2, hipk1, hipk2, tp53, tp63, tp73, uri1
